larval ventral pharyngeal gustatory receptor neuron VP4/VP5
Drosophila melanogaster, Alliance of Genome Resources curated wild-type expression

Gustatory receptor neuron of the larval ventral pharyngeal sense organ that expresses Gr28a, but not Gr68a (Choi et al., 2016). There are two of these cells on each side (Choi et al., 2016).

Identifier: FBbt:00047438
Parent terms: is a larval gustatory receptor neuron of the ventral pharyngeal sense organ

Genes expressed here (1):
- Gr28a (Gustatory receptor 28a): (third instar larval stage, in situ reporter) PMID:27486388
